Organism: Homo sapiens
Source: Harmonizome
Statements describing functions of genes distilled from biomedical publications

EIF2B1, HNRNPA1, PCBP1, PCBP2 (vesiculovirus)
ARSG, HLA-A (prelysosomal)
UCP2, UCP3 (postobese)
GIPC1, MCL1, RECK, THEMIS2 (oaw42)
EGFR, NOTCH4 (or099)
KRAS, ZDHHC9 (palmitoylates)
CDKN2A, CDKN2B (cdkn2ap14arfcdkn2b)
CGB3, GPC3, HSD3B1, LHCGR (nontrophoblastic)
AKT1, NCF2, VAV1 (chemoattractantstimulated)
AVP, GGT1, VCAN (abovenormal)
PLA2G4A, TGFB1 (cpla2alphamediated)
ADIPOQ, ADIPOR1, ADIPOR2 (rs17366568)
EDN1, EDNRA, EDNRB (l277l)
CD72, KIT (rcd100)
CA9, IL17A, VEGFA (phenotypewas)
DYSF, ERCC1, SOD1, TNF, TP53 (lactacystin; L-Cysteine substituted at nitrogen by an acetyl group and at sulfur by a substituted-lactam carbonyl group. (Chemical Entities of Biological Interest Ontology, CHEBI_52722))
MYC, SKP2, WIF1 (wif1induced)
CHRM3, CHRNA6, CHRNB2, CHRNB3, NPM2 (pentamers)
BRCA1, EGFR, ERBB2, ERCC1 (fishpositive)
POU3F1, SLCO1A2 (oatp1a2high)
ELOVL4, PRPH2 (rs434102)
GP1BB, GP9 (p74r)
BCL11B, HBA1 (cfpwv)
AQP4, ERBB2, TOP2A (cef)
CYP3A5, F2, F5, IL1B, MTHFR (pomeranian)
PTGS2, TERT (telomeraseinduced)
NOS3, PTPN11 (a922g)
DUSP12, TBCE (tudies)
CAMK1, CAMKK1 (camkkalpha)
ACKR2, ADRB2, ARRB1, MAPK14 (betaarrestin1dependent)

Collection: GeneRIF Biological Term Annotations
